GO0016600 flotillin complex
Mus musculus, miEAA, miRWalk GO mature

microRNAs (2):
mmu-miR-124-3p, mmu-miR-15a-5p
